PMC3806867-pone.0077232.s004.xlsx-VENNTURE Gene List DOWN-14
Homo sapiens, Enrichr library Rummagene signatures

Study: PMC3806867
Set type: gene sets mined from supplementary tables of open-access papers
Resource: https://rummagene.com/

Labelled down (16):
CASZ1, EBPL, LDLR, MRPL37, MYG1, PDXP, PHB2, PHLDA1, POM121, POM121B, POM121C, RIPOR1, STC2, UPP1, VARS1, VSIR
